Organism: Homo sapiens
Source: ChEA3 tissue library, heart
Content: genes co-expressed with the factor in samples of this tissue

Co-expressed genes (300):
CTB-79E8.3, ZSCAN5DP, CTC-308K20.4, RP11-576N17.3, SERPINA15P, RPL23AP58, XXBAC-B33L19.15, RPL23AP30, CLEC3A, SYT14P1, OR4A40P, OR5AK2, LDHAL6FP, KRT18P61, CYP4A27P, CKS1BP7, AC005041.11, RP11-15B24.5, AC125634.1, DUXAP4, RP11-267J23.4, AC171558.2, OR7E46P, OR3A2, RP11-672F9.1,
AC005822.1, OR7E104P, SPRR2A, RP11-146E13.5, CHIA, PPP1R2P6, TRBV27, SPRR1B, KRT18P12, RP11-23J18.1, MTHFD1P1, TRAV8-3, HMGN2P20, RP5-1099C19.2, RP4-533D7.3, TPTE2P4, HSD3BP4, RHOXF1P1, IGHVII-44-2, AC005255.3, IGLVIVOR22-2, RP11-294C11.11, RP11-727A23.8, AKR1C5P, OR14A2,
RPL23AP11, RP11-606M12.1, MUC21, RP11-746M1.8, AC004840.8, ZNF80, AC114737.3, RBBP4P1, RP11-10K17.3, RP11-294C11.9, RP11-466F5.6, PHB1P12, UOX, UGT2B17, RP11-128B16.5, YWHAEP7, RP11-294C11.3, UGT2B27P, RP11-64D22.5, RP5-1065J22.4, NXF3, NPIPB1P, RPL7P42, RP11-597A11.4, AC007228.8,
FAM74A4, RP11-1305N21.3, OR1H1P, TCAM1P, FDPSP4, KLF17P2, RP11-746M1.2, RPS10P16, PAGE2B, TMPRSS11BNL, AC005838.2, CTB-167G5.6, PPP1R2P2, CTXN2, TUBAP4, RP5-1059H15.1, AC098826.5, ANKRD20A9P, OR6M3P, VENTXP7, RP11-513O17.1, RP11-402G3.3, RP11-18B3.2, AL008723.1, CTB-75G16.1,
AF001550.9, AC073135.8, CICP6, CEACAM20, FAAHP1, CTD-2542C24.14, GLUD1P6, NYAP2, KLRC4-KLRK1, RP11-550I24.3, IL9R, HMGN2P15, RAET1L, ZPR1P1, DPPA2P3, RP11-454P7.3, RP11-656G20.1, TPTE2, RP11-32B5.2, SLC6A21P, NLRP3P1, RP11-119F19.4, KRT18P7, RP11-347H15.5, AP000350.6,
FABP7, RP11-702H23.2, RSU1P3, CTD-2104P17.1, CLDN34, RP11-440I14.4, GRM3, RP11-346M5.1, RP11-74M13.5, TFF2, RPL23AP51, TRGV4, RP11-119H12.5, RP11-643G16.4, AC073410.1, IMPA1P1, KRT2, KRT18P4, RPS10P14, TRPM5, IGKJ1, IFNG, RPL13AP6, ZSCAN5C, ABBA01000934.1,
SPATA20P1, RP11-605P22.1, SKOR1, OVCH1, RP11-193F5.4, RP5-867C24.1, COX7BP2, GTF2IP14, SPRR3, RP11-481A20.10, SPRR2E, HSD3B1, HAPSTR1, AP000304.12, OR51K1P, RP11-680E19.1, RP11-157L3.6, RP11-478C6.2, UBE2L2, TRAJ54, RP11-6B6.3, OR4A42P, AC006548.19, R3HDM2P2, AC138028.1,
AC073464.7, OR5BT1P, CDRT15P1, ALG1L2, UBE2L4, LYPD8, TRAJ53, KRT8P47, RP11-404P21.9, UGT2B15, BTG1P1, LDC1P, RBBP4P4, AC131097.4, LRRC74BNL, NUTM2E, TRGV5, CH17-184J24.1, PTPRVP, RPL7P60, MBL1P, TRGV1, RP13-210D15.4, OR10AB1P, INSL6,
ANOS2P, TRIM31, TSGA13, UHRF2P1, ZNF705EP, RP11-507M3.1, CSAG2, RP11-77K12.5, PA2G4P4, CTA-246H3.8, OFD1P6Y, ZP3RP, RP11-506B6.7, RSU1P2, CTD-2649C14.1, LGALS9C, PARGP1, XXBAC-BPG32J3.20, PTP4A1P6, STON1-GTF2A1L, RPL23AP32, PLA2G4E, RP11-464D20.2, RP11-456J20.1, SAPCD1,
AC156455.2, GPR79P, DCDC2C, GS1-600G8.4, UBE2U, NUS1P2, TPTE2P6, RP11-141C7.5, PTCHD3P2, IQANK1, SCIMP, CCDC150P1, HORMAD2, RP11-274B21.5, KRT18P60, RP11-645C24.4, KCNJ13, CCDC200, CICP16, RP11-755J8.1, SCGB1A1, RP11-497H16.7, RP11-472I20.5, TRIM26BP, RP4-758J24.4,
GJC3, CASP8AP2, BCAS1, AC096579.13, ATP6V0D2, ALG1L9P, IGHE, CDR1, RP11-23J9.6, RP11-807E13.2, TRPC5OS, NBPF5P, RP11-456N14.6, HNRNPA1P53, DFFBP1, FAM86KP, TP53TG3, TRGV2, ADAMTS7P4, RP11-848G14.2, CYP4F60P, FAM187B2P, CSPG4P11, HECW1, RP11-244K5.6,
RP11-815J4.6, TAS2R12P, CLEC20A, REG3G, CTC-295J13.3, OR52H2P, NLRP11, CPHL1P, PGA4, SCEL, ANKRD18DP, CLCA3P, FAM186A, DPPA2P4, SFTA2, SLC9C2, CTC-459F4.6, RP11-170L3.4, SLC71A3P, BMS1P7, RP11-364B6.2, BMS1P4, RP11-262H14.11, TMEM238L, ZNF839P1

Transcription factor: NANOGNB (NANOG neighbor homeobox)
